GO term: phenylethanolamine N-methyltransferase activity
Species: Xenopus tropicalis
Database: Gene Ontology annotations
Description: Catalysis of the reaction: S-adenosyl-L-methionine + phenylethanolamine = S-adenosyl-L-homocysteine + N-methylphenylethanolamine.
Identifier: GO:0004603
Parent terms: is a N-methyltransferase activity; is a S-adenosylmethionine-dependent methyltransferase activity
Aspect: molecular function
Evidence codes: IBA biological aspect of ancestor

Genes annotated directly (1):
- pnmt (phenylethanolamine N-methyltransferase): enables, IBA
